Rhizomelic chondrodysplasia punctata type 3
Homo sapiens, Enrichr library Rare Diseases AutoRIF Gene Lists

Set type: genes associated with a disease
Resource: https://amp.pharm.mssm.edu/geneshot/

Genes (15):
AGPS CD46 COL11A1 DBP FAR1 GNPAT GSK3B LBP LTB NTS PEX5 PEX5L PEX7 PLP1 PTS
